Structure: ASHR
Species: Caenorhabditis elegans
Database: WormBase anatomy annotations
Description: one member of Amphid neurons, single ciliated endings, probably chemo-sensory; project into ring via commissure from ventral ganglion, make diverse synaptic connections in ring neuropil
Identifier: WBbt:0003889
Parent terms: is a lateral ganglion right neuron; is a ASH; is a head neuron; is a embryonic cell; part of amphid right sensillum
Child terms with annotated genes: amphid process (5)

Genes expressed here (103):
- amx-1 (Lysine-specific histone demethylase 1B homolog): uncertain, WBPaper00050558
- arr-1 (Beta-arrestin arr-1): WBPaper00025173
- arrd-17 (Arrestin domain-containing protein 17): WBPaper00040739
- arrd-4 (Arrestin C-terminal-like domain-containing protein): WBPaper00060815; WBPaper00024994 | enriched, WBPaper00061340
- cam-1 (Tyrosine-protein kinase receptor cam-1): WBPaper00003851
- cank-26 (Cilia- and flagella-associated protein 157): WBPaper00024994
- ceh-13 (Homeobox protein ceh-13): WBPaper00041920
- che-1 (C2H2-type domain-containing protein;Transcription factor che-1): uncertain, WBPaper00005810
- che-3 (Cytoplasmic dynein 2 heavy chain 1): WBPaper00004136 | enriched, WBPaper00061340
- che-7 (Innexin): WBPaper00034741; WBPaper00049897
- daf-11 (Receptor-type guanylate cyclase daf-11;guanylate cyclase): WBPaper00059441
- daf-2 (Insulin-like receptor subunit beta;Protein kinase domain-containing protein;receptor protein-tyrosine kinase): WBPaper00045124
- daf-25 (Dauer abnormal formation protein 25): WBPaper00037836
- dcar-1 (G-protein coupled receptors family 1 profile domain-containing protein): WBPaper00040441; WBPaper00045575
- die-1 (C2H2-type domain-containing protein): WBPaper00024291
- dyf-2 (WD repeat-containing protein dyf-2): WBPaper00028470 | enriched, WBPaper00061340
- dyf-3 (Clusterin-associated protein 1 homolog): WBPaper00024960 | enriched, WBPaper00061340
- eat-4 (Major facilitator superfamily (MFS) profile domain-containing protein;putative vesicular glutamate transporter eat-4): WBPaper00003349; WBPaper00044482; WBPaper00060815
- egl-3 (Neuroendocrine convertase 2): WBPaper00004977
- egl-4 (cGMP-dependent protein kinase;cGMP-dependent protein kinase egl-4): WBPaper00005774; WBPaper00043948
- egl-43 (Zinc finger protein egl-43): WBPaper00003422
- exc-7 (RRM domain-containing protein): WBPaper00058767
- flp-21 (GLGPRPLRF-amide): WBPaper00006174; WBPaper00024197; WBPaper00033058; 1 more
- glp-1 (glp-1/Notch intracellular domain): WBPaper00041920
- gpa-1 (Guanine nucleotide-binding protein alpha-1 subunit): WBPaper00003465; WBPaper00060815
- gpa-11 (Guanine nucleotide-binding protein alpha-11 subunit): WBPaper00003465; WBPaper00060815
- gpa-13 (Guanine nucleotide-binding protein alpha-13 subunit): WBPaper00003465; WBPaper00060815 | enriched, WBPaper00061340 | uncertain, WBPaper00024365
- gpa-14 (Guanine nucleotide-binding protein alpha-14 subunit): WBPaper00003465
- gpa-15 (Guanine nucleotide-binding protein alpha-15 subunit): WBPaper00003465
- gpa-3 (Guanine nucleotide-binding protein alpha-3 subunit): WBPaper00002707; WBPaper00060815
- gpa-6 (Guanine nucleotide-binding protein alpha-6 subunit): WBPaper00024365; WBPaper00057066
- gpc-1 (Guanine nucleotide-binding protein subunit gamma): WBPaper00005150; WBPaper00060815 | enriched, WBPaper00061340
- grk-2 (G protein-coupled receptor kinase 2): WBPaper00013467
- grld-1 (RRM domain-containing protein): WBPaper00037743
- hda-3 (Histone deacetylase): WBPaper00027148
- hda-4 (Histone deacetylase 4): WBPaper00028910
- hlh-2 (Helix-loop-helix protein hlh-2): WBPaper00002826; WBPaper00054218
- ift-81 (Intraflagellar transport protein 81 homolog): WBPaper00030726 | enriched, WBPaper00061340
- ins-1 (Insulin-like peptide INSL5): WBPaper00004623; WBPaper00028757
- inx-19 (Innexin-19): WBPaper00029404; WBPaper00041675; WBPaper00060815
- kin-29 (Serine/threonine-protein kinase kin-29): WBPaper00005098; WBPaper00025090
- kqt-3 (Potassium voltage-gated channel subfamily KQT member 1): WBPaper00025059 | enriched, WBPaper00061340
- kvs-1 (BTB domain-containing protein): WBPaper00005801
- lgc-38 (Gamma-aminobutyric acid receptor subunit beta): WBPaper00050266
- lgc-56 (Ligand-Gated ion Channel;Ligand-gated ion channel 50): WBPaper00061787
- lin-11 (Protein lin-11): WBPaper00004906; WBPaper00060123 | enriched, WBPaper00061340
- lin-41 (Protein lin-41): WBPaper00061922
- lite-1 (High-energy light unresponsive protein 1): WBPaper00046411
- mapk-15 (Mitogen-activated protein kinase 15): WBPaper00051560; WBPaper00053550 | enriched, WBPaper00061340
- mef-2 (MEF2 transcription factor homolog): WBPaper00028910
- mir-124 (ncRNA): WBPaper00035973
- mks-5 (Protein fantom): WBPaper00039789 | enriched, WBPaper00061340
- mps-1 (MiRP K channel accessory Subunit): WBPaper00005801
- nhr-79 (Nuclear hormone receptor family member nhr-79;Nuclear receptor domain-containing protein): WBPaper00003754
- nlp-15 (Neuropeptide-Like Protein): WBPaper00004975
- nlp-3 (Neuropeptide-Like Protein): WBPaper00004975; WBPaper00056096
- npr-1 (Neuropeptide receptor npr-1): WBPaper00005512
- npr-2 (G-protein coupled receptors family 1 profile domain-containing protein): WBPaper00046166
- nsy-7 (Transcription factor nsy-7): WBPaper00032896; WBPaper00060123
- ntr-1 (G-protein coupled receptors family 1 profile domain-containing protein;Nematocin receptor 1): WBPaper00041683; WBPaper00041684
- ntr-2 (Nematocin receptor 2): WBPaper00041684
- ocr-2 (Ion transport domain-containing protein): WBPaper00005350; WBPaper00024918; WBPaper00060815 | enriched, WBPaper00061340
- octr-1 (G-protein coupled receptors family 1 profile domain-containing protein): WBPaper00031303
- odr-3 (Guanine nucleotide-binding protein alpha-17 subunit): WBPaper00002996; WBPaper00024365 | enriched, WBPaper00061340
- odr-4 (Odorant response abnormal protein 4): WBPaper00003063; WBPaper00044965 | enriched, WBPaper00061340
- odr-8 (Ufm1-specific protease): WBPaper00044965
- osm-10 (Major sperm protein): WBPaper00003360; WBPaper00003408; WBPaper00060815 | enriched, WBPaper00061340
- osm-3 (Osmotic avoidance abnormal protein 3): WBPaper00002154
- osm-6 (Intraflagellar transport protein 52 C-terminal domain-containing protein): WBPaper00002980 | enriched, WBPaper00061340
- osm-9 (Ion transport domain-containing protein): WBPaper00002930
- peli-1 (Protein pellino): WBPaper00040183
- pkc-1 (Protein kinase C;Protein kinase C-like 1B): WBPaper00025220
- pnc-1 (nicotinamidase): WBPaper00045161 | enriched, WBPaper00061340
- qui-1 (Protein qui-1): WBPaper00006481; WBPaper00049337; WBPaper00062520 | enriched, WBPaper00061340
- rgs-3 (RGS domain-containing protein;Regulator of G-protein signaling rgs-3): WBPaper00028963 | enriched, WBPaper00061340
- selt-1.1 (Thioredoxin reductase-like selenoprotein T homolog selt-1.1): WBPaper00051003
- ser-1 (G-protein coupled receptors family 1 profile domain-containing protein): WBPaper00049556
- ser-3 (G-protein coupled receptors family 1 profile domain-containing protein): WBPaper00040457
- ser-5 (G-protein coupled receptors family 1 profile domain-containing protein): WBPaper00032881
- spp-9 (Saposin B-type domain-containing protein): WBPaper00060063
- sra-6 (Serpentine receptor class alpha-6): WBPaper00002314; WBPaper00031375; WBPaper00050713; 1 more | enriched, WBPaper00061340
- srab-24 (G_PROTEIN_RECEP_F1_2 domain-containing protein): WBPaper00053510 | uncertain, WBPaper00035482
- srb-6 (Serpentine receptor class beta-6): WBPaper00002314; WBPaper00060815
- srd-16 (G-protein coupled receptors family 1 profile domain-containing protein): WBPaper00024671
- srh-15 (Serpentine Receptor, class H): WBPaper00053510; WBPaper00060815 | enriched, WBPaper00061340
- srh-56 (Serpentine Receptor, class H): WBPaper00059584
- srh-79 (Serpentine Receptor, class H): WBPaper00053510; WBPaper00060815
- sru-38 (Serpentine Receptor, class T): WBPaper00024671 | enriched, WBPaper00061340
- srx-105 (7TM GPCR serpentine receptor class x (Srx) domain-containing protein): WBPaper00053510; WBPaper00060815
- srx-97 (7TM GPCR serpentine receptor class x (Srx) domain-containing protein): WBPaper00060840
- srz-1 (Serpentine Receptor, class Z): WBPaper00045214; WBPaper00053510
- srz-45 (pseudo): WBPaper00053510; WBPaper00060815
- tax-6 (Serine/threonine-protein phosphatase 2B catalytic subunit): WBPaper00005148
- tbb-4 (Tubulin beta-4 chain): WBPaper00036195 | enriched, WBPaper00061340
- tmc-1 (Transmembrane channel-like protein 1): WBPaper00041946
- trpa-1 (Ion transport domain-containing protein;Transient receptor potential cation channel subfamily A member 1 homolog): WBPaper00029313
- ttx-7 (Inositol monophosphatase ttx-7): WBPaper00028886
- tub-1 (Tubby protein homolog 1): WBPaper00026699 | enriched, WBPaper00061340
- tyra-2 (Tyramine receptor tyra-2): WBPaper00057066; WBPaper00026606
- ugt-56 (Putative UDP-glucuronosyltransferase ugt-56): WBPaper00035424
- unc-103 (Cyclic nucleotide-binding domain-containing protein;Potassium voltage-gated channel unc-103): WBPaper00027020
- unc-42 (Homeobox protein unc-42): WBPaper00003555; WBPaper00060123; WBPaper00061549 | enriched, WBPaper00061340
- unc-8 (Degenerin unc-8): WBPaper00002646

Genes expressed here: WBPaper00024994 | enriched, WBPaper00061340 (9):
- C33A12.4 (TFIP11)
- dyf-11 (TRAF3-interacting protein 1)
- jbts-14 (Transmembrane protein 237 homolog)
- K07C11.10 (BBSome-interacting protein 1)
- maph-9 (Protein maph-9)
- nphp-1 (Nephrocystin-1-like protein)
- nphp-4 (uncharacterized protein)
- R102.2 (DUF4440 domain-containing protein)
- Y55D5A.1 (Mediator complex subunit 8)

Genes expressed here: WBPaper00045214 (5):
srh-10, srh-18, sri-14, srv-11, srx-47

Genes expressed here: WBPaper00053510 (31):
srh-5, srxa-7, srh-218, srd-10, srm-1, srab-8, srn-1, srh-211, srsx-28, srh-74, srv-21, srz-32, srab-9, srb-17, sre-4, srm-2, srab-11, sru-12, sri-26, srg-25, sri-5, srz-27, srh-210, srm-4, srm-5,
srd-15, str-114, sra-25, srab-7, srh-7, str-84

Genes expressed here: WBPaper00053510 | enriched, WBPaper00061340 (4):
- srh-28 (Serpentine Receptor, class H)
- sri-21 (Serpentine Receptor, class I)
- sru-8 (Serpentine Receptor, class U)
- srv-5 (Serpentine receptor class gamma)

Genes expressed here: WBPaper00060123 (16):
- ceh-58 (Homeobox domain-containing protein)
- ceh-39 (Homeobox protein ceh-39)
- ceh-54 (Homeobox domain-containing protein)
- ceh-74 (Homeobox domain-containing protein)
- zfh-2 (Zinc Finger and Homeobox;Zinc finger homeobox protein 4;Zinc finger protein)
- ceh-44 (Homeobox protein cut-like ceh-44)
- ceh-82 (Homeobox domain-containing protein)
- ceh-88 (Homeobox domain-containing protein)
- ceh-48 (One cut domain family member)
- ceh-41 (Homeobox domain-containing protein)
- ceh-100 (Homeobox domain-containing protein)
- ceh-89 (Homeodomain-only protein)
- ceh-30 (Homeobox protein ceh-30)
- ceh-23 (Homeobox protein ceh-23)
- ceh-38 (Homeobox protein ceh-38;One cut domain family member)
- ceh-21 (Homeobox protein ceh-21)

Genes expressed here: enriched, WBPaper00061340 (261):
K11C4.2, xxxp-1, hot-4, T01B10.5, ptb-1, srx-125, xbx-4, nhr-52, F55A4.3, C26G2.2, zig-8, pgal-1, dyf-19, lntl-1, F01E11.3, mks-3, ZC443.4, fbxb-18, cat-6, glb-25, nssp-46, Y53G8AM.4, C56E6.4, C01G5.25, fbxb-44,
bbs-5, anoh-1, cert-1, K01A12.4, daf-19, ttr-5, H03A11.2, hsp-90, fbxc-20, tmem-107, nud-1, tmem-231, nlp-76, F35C11.4, srz-44, dyf-6, ZC196.5, cfap-20, C09B8.8, dyf-13, Y102A11A.2, F58B4.6, C01H6.3, nssp-61, sbt-1,
cog-1, C17E4.1, H04J21.1, gst-39, AH9.6, dyf-17, kcnl-4, dmd-5, nhr-158, tmem-138, bbs-4, C04A11.2, nhr-255, rpi-1, mksr-2, wdr-60, tmem-145, H01G02.3, sri-48, srr-4, T13C2.7, Y37D8A.6, Y17D7B.10, B0222.1, B0041.11,
lgc-20, srh-30, dyf-1, K01A12.2, C35E7.11, T23B3.6, C56G2.9, exp-2, sulp-1, srg-7, F59B10.2, odr-2, M01D1.12, K02F2.5, tmem-17, osm-12, zchc-1A, tba-5, W02B12.1, T07F12.2, srg-69, arl-3, tps-2, aqp-12, Y22D7AL.16,
glb-18, fbxa-81, C25B8.8, osm-1, Y102A11A.9, C35E7.2, gasr-8, K08H2.7, C14A11.5, nlp-81, npr-34, ZC477.2, ZK813.5, C35D10.12, sri-47, ZK682.7, F59A1.11, nhr-15, bbs-9, dhs-7, ccep-290, T05G5.5, H10D18.1, nssp-1, pdl-1,
lgc-58, C39D10.5, nlp-56, C54G6.2, del-3, ZK792.7, dylt-2, deg-1, ceph-41, rab-28, F18E9.1, famh-161, daf-3, nekl-1, xbx-3, arl-13, nssp-24, srx-135, ZC13.2, sre-39, cey-4, srx-117, fbxb-19, F28B4.1, K06A4.2,
T01D3.3, nlp-88, bbs-2, nhr-258, fbxb-107, mks-6, srlf-33, F44G4.7, ift-139, ZK994.6, lgc-14, xbx-1, sra-1, nssp-58, mks-1, Y48C3A.5, bbs-8, snt-1, elo-4, T05H10.8, E02A10.3, F14D7.12, melo-1, F54H12.8, C25E10.10,
Y53G8AL.1, F47G4.5, Y66D12A.30, nlp-68, C44B11.1, F08C6.5, ptp-1, nhr-45, ift-74, bbs-1, fbxc-53, spe-26, F20G2.6, srh-21, H04M03.12, F49E12.8, nssp-84, F48E3.9, cutl-24, C43H6.6, tpan-1, pghm-1, ifta-1, spe-29, F41H8.1,
bug-1, K08H10.10, K02B12.2, srj-26, T10D4.15, del-2, flp-27, K04F10.2, E04F6.10, nssp-63, cyp-33C4, T02G5.3, C30H6.12, ZC487.1, cdkl-1, F09E5.12, K05B2.2, F53G12.4, T08B2.11, mksr-1, R07E5.17, twk-14, glb-12, osm-5, fbxb-69,
ceh-57, C23G10.10, ace-2, ift-20, wdr-54, H35B03.1, mfsd-6, C06E2.1, ZC132.3, R01H2.8, mks-2, tctn-1, fkh-8, C01G12.7, dhhc-11, C03C10.5, F58H1.7, dyf-5, F39H12.3, klp-13, che-13, kcnl-1, sol-1, nssp-56, F46B6.9,
sri-30, tmem-218, ifta-2, C17E4.19, daf-10, C27F2.6, gcy-4, ZC132.11, osta-1, che-11, Y113G7A.14

Genes expressed here: uncertain, WBPaper00053510 (6):
srsx-29, sre-27, srxa-6, srbc-7, str-90, srh-128

Further genes annotated to more specific terms (3):
pam-1, pkc-2, arrd-6
